Organism: Homo sapiens
Source: Harmonizome dataset GO Biological Process Annotations 2025
Set type: biological process
Association: gene-biological process associations from curated gene annotations
Measurement: association by literature curation

Genes (18):
MCM7, MCM5, NUGGC, CDT1, AICDA, MCM6, MCM4, GMNC, ARTN, METTL4, MCIDAS, AGER, MCM3, GMNN, WRNIP1, KAT7, TIPIN, TICRR

Gene set: regulation of DNA-templated DNA replication
Link: http://amigo.geneontology.org/amigo/term/GO:0090329
